Organism: Drosophila melanogaster
Source: FlyEnrichr library GO Biological Process 2018
Set type: genes annotated to a Gene Ontology biological process

Genes (13):
- CG12620 (uncharacterized protein)
- I-2 (Inhibitor-2)
- I-3 (Inhibitor-3)
- dap (dacapo)
- Ankle2 (Ankle2)
- CG9578 (uncharacterized protein)
- I-t (inhibitor-t)
- CG6380 (uncharacterized protein)
- NiPp1 (Nuclear inhibitor of Protein phosphatase 1)
- endos (endosulfine)
- Cnep1r2 (CTD nuclear envelope phosphatase 1 regulatory subunit 2)
- CG17124 (uncharacterized protein)
- CG13994 (uncharacterized protein)

Set: regulation of protein dephosphorylation (GO:0035304)
